DNAJC8
Homo sapiens, miEAA, miRTarBase mature

microRNAs (64):
hsa-let-7b-5p, hsa-miR-1233-5p, hsa-miR-1273h-5p, hsa-miR-128-3p, hsa-miR-149-3p, hsa-miR-152-5p, hsa-miR-185-5p, hsa-miR-186-5p, hsa-miR-1909-3p, hsa-miR-296-3p, hsa-miR-30b-3p, hsa-miR-3147, hsa-miR-3153, hsa-miR-3170, hsa-miR-3190-3p, hsa-miR-3202, hsa-miR-342-5p, hsa-miR-3689a-3p, hsa-miR-3689b-3p, hsa-miR-3689c, hsa-miR-375-3p, hsa-miR-4263, hsa-miR-4276, hsa-miR-4425, hsa-miR-4476,
hsa-miR-4651, hsa-miR-4664-5p, hsa-miR-4690-5p, hsa-miR-4728-5p, hsa-miR-4781-3p, hsa-miR-4795-5p, hsa-miR-5008-3p, hsa-miR-5190, hsa-miR-5572, hsa-miR-5684, hsa-miR-576-5p, hsa-miR-608, hsa-miR-6165, hsa-miR-6510-5p, hsa-miR-6722-3p, hsa-miR-6730-5p, hsa-miR-6733-5p, hsa-miR-6737-3p, hsa-miR-6737-5p, hsa-miR-6739-5p, hsa-miR-6747-5p, hsa-miR-6778-5p, hsa-miR-6779-5p, hsa-miR-6780a-5p, hsa-miR-6783-5p,
hsa-miR-6785-5p, hsa-miR-6799-5p, hsa-miR-6812-5p, hsa-miR-6819-5p, hsa-miR-6855-5p, hsa-miR-6876-5p, hsa-miR-6883-5p, hsa-miR-6884-3p, hsa-miR-6889-3p, hsa-miR-7106-5p, hsa-miR-7157-3p, hsa-miR-7515, hsa-miR-766-5p, hsa-miR-873-5p
